Organism: Homo sapiens
Source: Enrichr library Jensen COMPARTMENTS
Set type: proteins located in a subcellular compartment
Resource: http://compartments.jensenlab.org/

Genes (2289):
A2M, A8MUH5, AAAS, AATF, ABCB4, ABCB8, ABCC4, ABCC8, ABCD1, ABCF2, ABCF3, ABHD10, ABHD11, ABHD14B, ABHD18, ABHD3, ABI3BP, ABTB1, ACACA, ACADS, ACADVL, ACAP2, ACAT2, ACOX1, ACSF2,
ACSL5, ACTA2, ACTL6B, ACTL7A, ACTL9, ACTN1, ACTN2, ACTN4, ACVR1, ACVR1C, ACVR2B, ADAM23, ADAMTS20, ADAR, ADAT1, ADCK2, ADCY3, ADGRB2, ADIPOR1, ADIPOR2, ADM, ADNP, ADORA1, ADPGK, ADPRH,
ADPRHL1, AEN, AFAP1, AFF4, AFG2B, AGA, AGAP2, AGPAT2, AGPAT4, AGPS, AHCTF1, AHDC1, AHSA2P, AIDA, AK5, AK9, AKAP11, AKAP4, AKAP7, AKAP9, AKIRIN1, AKR1A1, AKT1, AKTIP, ALAS1,
ALDOC, ALG14, ALG2, ALKBH2, ALKBH8, ALMS1, ALPK1, ALYREF, AMDHD1, AMDHD2, AMIGO3, AMPD3, ANAPC11, ANAPC7, ANGPT4, ANKAR, ANKEF1, ANKFN1, ANKRD1, ANKRD10, ANKRD23, ANKRD24, ANKRD37, ANKRD40, ANKRD45,
ANKRD49, ANKS6, ANKZF1, ANO7, ANOS1, ANXA1, ANXA5, APBA2, APBB3, APEH, APEX1, APEX2, APOA4, APOB, APOL6, APTX, ARAP2, ARFGAP1, ARFGAP2, ARFGEF2, ARFIP2, ARHGAP10, ARHGAP11A, ARHGAP29, ARHGAP33,
ARHGAP39, ARHGAP40, ARHGEF28, ARID3A, ARID5A, ARL13B, ARL14EP, ARL2, ARL3, ARL6, ARL6IP6, ARMC9, ARMCX6, ARPP21, AS3MT, ASAP1, ASRGL1, ATAD1, ATE1, ATF3, ATF4, ATF7IP2, ATG10, ATG4A, ATG5,
ATOSA, ATOSB, ATP11B, ATP13A3, ATP2B1, ATP2C1, ATP6AP1, ATP6AP2, ATP6V1F, ATP6V1G1, ATP6V1H, ATP8B2, ATP9A, ATPAF1, ATXN1L, ATXN2, ATXN7L2, AUNIP, AURKA, AVEN, AXIN1, AXIN2, B3GNT5, B4DUG6, B4GALNT4,
BARD1, BARX2, BAZ1B, BBLN, BBOF1, BBS4, BCAM, BCAR1, BCAR3, BCL2L1, BCL9L, BCLAF1, BCO1, BCO2, BEGAIN, BEND4, BEND7, BFSP1, BHLHE40, BICDL2, BIRC2, BKGD, BLOC1S6, BLTP1, BLTP3A,
BMAL1, BMAL2, BMPR1B, BMS1, BNIP2, BORA, BORCS6, BPGM, BRAP, BRDT, BRF1, BRF2, BRINP1, BRIP1, BRIX1, BRMS1, BRWD1, BTBD10, BTN3A3, BTNL8, BUD23, BUD31, BYSL, BZW2, C10orf95,
C11orf68, C12orf43, C19orf25, C19orf81, C1D, C1orf159, C1orf50, C1RL, C21orf91, C22orf46P, C2CD2L, C2CD3, C2CD4B, C2CD5, C2orf42, C2orf68, C5orf22, C5orf24, C8orf48, C9orf40, C9orf72, C9orf85, CA11, CA13, CAB39,
CABYR, CACHD1, CADM4, CAGE1, CALD1, CALHM6, CALML5, CAMK2N2, CAMK4, CAMLG, CAMSAP2, CAMTA2, CAPRIN2, CAPS2, CARNMT1, CASC3, CASP6, CASP8, CASTOR1, CATSPERQ, CBS, CC2D1A, CCBE1, CCDC106, CCDC110,
CCDC117, CCDC12, CCDC121, CCDC125, CCDC127, CCDC136, CCDC137, CCDC148, CCDC149, CCDC15, CCDC167, CCDC171, CCDC175, CCDC24, CCDC34, CCDC38, CCDC40, CCDC57, CCDC59, CCDC61, CCDC66, CCDC69, CCDC71, CCDC77, CCDC82,
CCDC86, CCDC88C, CCM2, CCNB2, CCNL2, CCP110, CCT5, CD2, CD2AP, CDC14B, CDC42, CDC42EP1, CDC42EP2, CDC42EP3, CDC42EP4, CDC45, CDC5L, CDC7, CDCA7L, CDCA8, CDHR3, CDIP1, CDIPT, CDK12, CDK16,
CDK5RAP2, CDK5RAP3, CDKL2, CDKN1B, CDKN2A, CDS1, CDV3, CECR2, CELF2, CEMIP, CENPB, CENPBD1P, CENPE, CENPH, CENPQ, CENPU, CEP120, CEP128, CEP131, CEP152, CEP162, CEP164, CEP170, CEP192, CEP20,
CEP250, CEP290, CEP350, CEP57, CEP68, CEP70, CEP85, CEP97, CERCAM, CERS2, CERS5, CETN3, CFAP119, CFAP36, CFAP54, CFAP95, CFAP97, CFLAR, CGAS, CGREF1, CHCHD1, CHD2, CHD3, CHLSN, CHMP1A,
CHMP5, CHMP6, CHPF, CHST15, CIART, CIB2, CIPC, CISH, CKAP2, CKAP2L, CKAP5, CLASP2, CLDND1, CLEC11A, CLIP1, CLK4, CLMB, CLN6, CLNS1A, CMAS, CMPK1, CMSS1, CNFN, CNKSR3, CNN2,
CNN3, CNNM4, CNOT10, CNTRL, CNTROB, COA4, COBL, COG7, COIL, COL11A1, COL21A1, COL5A2, COLEC11, COP1, COPZ1, COQ5, COX10, CPA4, CPE, CPN1, CPNE3, CPS1, CPT2, CRACDL, CRACR2A,
CRAMP1, CRAT, CRBN, CREB3L4, CRELD1, CRIP2, CRIPT, CROCC, CRTAP, CRY1, CRYBG1, CRYL1, CSGALNACT1, CSK, CSKMT, CSNK1D, CSPP1, CSRNP3, CSTB, CTDP1, CTPS1, CTSB, CTSV, CTTNBP2NL, CTU2,
CUEDC1, CUEDC2, CUTC, CWC25, CWC27, CYB5B, CYB5D1, CYB5D2, CYB5R1, CYLD, CYP20A1, CYP4F2, CYTH1, DAB2, DACH1, DAO, DAP3, DAPK1, DBN1, DCAF1, DCAF10, DCAF13, DCLRE1A, DCTN2, DCTN3,
DCTN4, DCTN6, DCUN1D5, DCXR, DDA1, DDAH1, DDC, DDHD2, DDX10, DDX18, DDX21, DDX23, DDX24, DDX27, DDX28, DDX31, DDX41, DDX47, DDX49, DDX50, DDX51, DDX52, DDX55, DDX59, DEAF1,
DECR2, DEMA1, DENND10, DENND1C, DENND2B, DENND2C, DENND5B, DEPDC1, DEPDC4, DEPDC7, DFFA, DFFB, DGAT1, DGCR8, DGKH, DGLUCY, DHDH, DHRS1, DHRS3, DHRS4, DHRSX, DHX35, DHX37, DHX57, DHX9,
DIAPH2, DIAPH3, DIMT1, DIS3L, DKC1, DKK1, DLG3, DLGAP5, DLK1, DMAC2, DMP1, DMXL1, DNAH5, DNAJA1, DNAJA2, DNAJB2, DNAJB9, DNAJC14, DNAJC2, DNAJC21, DNAJC28, DNAJC5, DNAJC6, DNAL1, DNAL4,
DNHD1, DNTTIP1, DNTTIP2, DOCK9, DPF2, DPH6, DPY19L3, DPYSL2, DRC9, DRGX, DST, DTD1, DTL, DTNBP1, DTWD1, DTX3, DUS3L, DUSP6, DVL3, DYNC1H1, DYNC1I2, DYNC1LI1, DYNC1LI2, DYNC2I1, DYRK1A,
DZIP1, DZIP1L, E2F1, E2F5, EBNA1BP2, ECHDC3, ECT2, EDF1, EDN1, EDRF1, EED, EEF1B2, EEF1D, EEFSEC, EEIG2, EFCAB13, EFCAB14, EFCAB7, EFNB1, EHBP1L1, EIF2B4, EIF2B5, EIF2S2, EIF3A, EIF3L,
EIF4A2, EIPR1, ELAVL1, ELL2, ELL3, ELMO1, EMC1, EMC2, EMC3, EMC6, EMD, EML3, EML4, EN1, ENGASE, ENKD1, ENOPH1, ENOX2, ENSA, ENTPD1, EOGT, EP400, EPCAM, EPGN, ERAL1,
ERBB3, ERC1, ERCC6L, ERGIC2, ERICH1, ERMP1, ERP29, ESAM, ESF1, ESRRA, ETFRF1, ETV4, ETV6, EVC, EVI2B, EWSR1, EXD3, EXOC1, EXOC3-AS1, EXOC4, EXOSC10, EXOSC5, EXOSC9, EYA2, EYA3,
EYA4, EZR, F11R, F13A1, FAAH2, FABP2, FADS3, FAM111A, FAM111B, FAM117B, FAM131A, FAM131C, FAM135B, FAM13A, FAM161A, FAM169A, FAM174C, FAM184A, FAM193B, FAM204A, FAM216A, FAM32A, FAM3A, FAM53A, FAM76B,
FAM91A1, FANCA, FANCG, FANCL, FAR2, FAU, FBF1, FBXO11, FBXO22, FBXO30, FBXO32, FBXO43, FBXO9, FBXW10B, FBXW11, FCHSD2, FEN1, FEZ1, FEZ2, FGD4, FGF5, FHIT, FHL2, FIGNL1, FIRRM,
FKBP11, FKBP14, FKBP15, FKBP5, FLII, FLNA, FLNB, FLOT2, FMO3, FMR1NB, FNDC7, FNDC9, FNIP2, FOXA1, FOXJ2, FOXM1, FRAS1, FRMD1, FRMD4B, FRMD5, FRMD8, FSAF1, FSD1L, FSTL5, FTH1,
FTSJ3, FZR1, G6PD, GAD1, GALNT11, GANAB, GANC, GAPDH, GAR1, GARIN5A, GAS6, GATA3, GCH1, GCKR, GCLC, GEMIN2, GET3, GFM1, GFPT1, GIGYF1, GINM1, GINS4, GIT2, GKAP1, GLCCI1,
GLI3, GLIPR2, GLOD4, GNB5, GNL2, GNL3, GNL3L, GNPAT, GOLGA3, GON7, GORAB, GP1BA, GPATCH11, GPATCH2, GPATCH3, GPATCH4, GPBP1, GPN3, GPR132, GPR137, GPR157, GPR183, GPRC5B, GPX7, GPX8,
GRAMD1B, GRAMD2A, GRB10, GRB2, GREB1L, GRK5, GRWD1, GSDMC, GSKIP, GSN, GSS, GSTM3, GSTO2, GTF2B, GTF2F2, GTF3C1, GTPBP4, GYG2, GYS1, GZF1, H1-0, H1-10, H1-2, H7BYR5, HAND1,
HARBI1, HAS3, HAUS2, HAUS6, HAUS7, HAVCR2, HDDC2, HDHD3, HEATR1, HEATR3, HEATR5B, HELQ, HELZ, HEMK2, HES6, HEXD, HEY1, HFE, HGD, HIF1A, HINT2, HINT3, HIPK1, HIRIP3, HJURP,
HMCN1, HMGA1, HMGA2, HMGB3, HMGN2, HMGN5, HMGXB3, HMMR, HNRNPU, HOMER2, HOMEZ, HOOK3, HOXC8, HPF1, HPS4, HS1BP3, HSCB, HSD17B1, HSD17B10, HSPA12B, HSPA4L, ICE1, ICE2, ID2, ID3,
IDH3G, IDI1, IDO1, IER5, IFI16, IFI27L2, IFRD2, IFT20, IFT22, IFT43, IFT46, IFT81, IGBP1, IGF2, IGFN1, IK, IL13RA2, IL17RC, IL18BP, IL33, IL37, ILF3, IMP3, INA, INCENP,
ING1, ING3, INO80C, INO80E, INPP1, INPP4B, INPP5F, INPP5J, INTS14, INTS4, INTS6, INTS6L, IP6K1, IPMK, IPO4, IPO5, IQCB1, IQGAP3, IQSEC1, IRAK4, IRS1, ISM2, JADE3, JAZF1, JTB,
KALRN, KANSL1, KANSL2, KANSL3, KARS1, KAT8, KATNA1, KATNB1, KAZN, KBTBD2, KBTBD7, KCNC4, KCNJ8, KCNK6, KCNN4, KCTD17, KCTD4, KCTD6, KDF1, KDM2A, KDM4A, KDM5D, KDM7A, KEAP1, KIAA0753,
KIAA0930, KIAA1549, KIAA1586, KIAA1614, KIAA1671, KICS2, KIF18A, KIF18B, KIF19, KIF1B, KIF26B, KIF2B, KIF3B, KIF3C, KIF5B, KIF5C, KIF9, KIFAP3, KIFC1, KLC3, KLHDC4, KLHL21, KLHL23, KLHL35, KLK10,
KLK6, KMT5A, KNOP1, KNSTRN, KNTC1, KPNA4, KPNB1, KRCC1, KREMEN2, KRI1, KRR1, KRTAP25-1, KXD1, KYAT3, LAD1, LAMB3, LANCL1, LARP4, LARP4B, LARP6, LARS2, LAS1L, LATS2, LBH, LBR,
LBX2, LCOR, LCORL, LCP1, LDLRAP1, LDOC1, LEMD2, LEO1, LEUTX, LGI2, LHFPL2, LHFPL6, LIAT1, LIG1, LIMA1, LIN28B, LINGO2, LIPT2, LLGL1, LMNB1, LMO7, LMTK2, LOC100652824, LOC81691, LONRF1,
LPIN1, LPIN2, LRCH1, LRCH2, LRIF1, LRP1, LRP12, LRP4, LRP5, LRRC14, LRRC23, LRRC34, LRRC40, LRRC41, LRRC45, LRRC47, LRRC7, LRRC71, LRRFIP2, LRWD1, LSM14B, LSM3, LSM6, LSM7, LTBP1,
LURAP1L, LUZP1, LY6K, LYAR, LYSMD4, LYST, LZTS1, MACIR, MAD1L1, MAD2L1BP, MAF1, MAFB, MAGED2, MAK16, MALT1, MAOB, MAP1S, MAP2, MAP2K5, MAP3K10, MAP3K9, MAP4, MAP4K3, MAP7, MAP7D3,
MAPDA, MAPK1, MAPK3, MAPKAPK2, MAPKAPK3, MAPKBP1, MAPRE1, MARCHF7, MARCKS, MARCKSL1, MARK3, MBD6, MBIP, MBNL1, MBP, MCEE, MCL1, MCM10, MCM2, MCM3, MCM3AP, MCOLN3, MCRS1, MDH1, MDN1,
MEAF6, MEAK7, MED12, MED12L, MED16, MED20, MED21, MED27, MED7, MED8, MEGF6, MEIOB, MEOX1, METRN, METTL1, METTL25B, METTL5, MFSD6, MIB1, MICALL2, MIEN1, MIF4GD, MINDY3, MIS18BP1, MIX23,
MKI67, MKKS, MKNK2, MKRN1, MKRN2, MLH1, MLLT1, MMP15, MMP24, MMP9, MOB2, MON2, MORN1, MPHOSPH10, MPHOSPH6, MPHOSPH8, MPHOSPH9, MPND, MPRIP, MPZL1, MRI1, MRM2, MRPL17, MRPL18, MRPL23,
MRPL3, MRPL34, MRPL4, MRPL40, MRPL53, MRPS10, MRPS14, MRPS15, MRPS23, MRPS31, MRPS9, MRRF, MRTO4, MS4A8, MSL3, MSRA, MSTO1, MT-ATP8, MTBP, MTCL2, MTCL3, MTDH, MTMR11, MTMR4, MUC16,
MUS81, MX1, MXI1, MXRA8, MYBBP1A, MYBL1, MYC, MYCBP, MYH10, MYH15, MYH9, MYL5, MYO10, MYO18B, MYO5A, MYOG, MYSM1, N4BP1, N4BP2, N4BP3, NAA10, NAA60, NACC2, NAE1, NANP,
NAP1L1, NAP1L3, NARF, NAV3, NAXD, NBAS, NBEAL1, NCAN, NCAPD2, NCAPG, NCF2, NCKAP5, NCOA4, NCOA5, NDE1, NDEL1, NDRG1, NDRG2, NDRG4, NDUFAF6, NDUFB4, NECTIN3, NEDD1, NEFH, NEGR1,
NEK1, NEK8, NELL2, NFATC2, NFATC3, NFE2, NFE2L2, NFIB, NFIC, NFKBIE, NFS1, NGDN, NHERF1, NHSL3, NIBAN2, NIFK, NIN, NIT2, NKIRAS2, NKRF, NLE1, NLK, NLRC5, NLRP10, NMD3,
NME8, NMT1, NOAZFP, NOC2L, NOC4L, NOL10, NOL11, NOL6, NOL7, NOL8, NOLC1, NOM1, NOP14, NOP16, NOP2, NOP53, NOP56, NOP58, NOP9, NOPCHAP1, NOTCH3, NOVA1, NPFFR2, NPM1, NPM2,
NPM3, NPPB, NPR1, NPRL2, NR4A1, NRG2, NRIP1, NSA2, NSD1, NSMAF, NSRP1, NSUN3, NSUN5, NT5C3B, NTAN1, NTMT2, NTRK3, NUAK1, NUAK2, NUB1, NUCB1, NUCLEOLIN, NUDCD2, NUDT16, NUDT17,
NUDT5, NUDT6, NUDT8, NUFIP1, NUP107, NUP133, NUP153, NUP155, NUP188, NUP35, NUP50, NUP62, NUSAP1, NUTF2, NVL, NXF1, OARD1, OAZ1, OBSL1, OCRL, ODF2, ODF2L, OFD1, OGDHL, OGT,
OLA1, OLFM1, OLIG2, ONECUT2, OPTN, ORC1, ORC4, OSBP, OSBPL3, OSCP1, OSER1, OSGEP, OSGIN2, OSR1, OTUD7A, OTUD7B, OTULINL, P2RX4, P2RX6, P2RY11, P3H1, PACRGL, PACS1, PAFAH1B1, PAFAH1B2,
PAGE1, PAIP2B, PALB2, PALLD, PALM3, PAN3, PAPSS1, PARN, PARP2, PARS2, PARVA, PAWR, PBDC1, PBXIP1, PCDHB5, PCGF5, PCIF1, PCM1, PCNT, PCNX4, PCSK7, PCYT2, PDCD11, PDCD7, PDE12,
PDE4D, PDE8B, PDGFA, PDGFRL, PDIA5, PDLIM4, PDLIM5, PDLIM7, PDRG1, PDZD8, PEAR1, PELI3, PELO, PELP1, PES1, PEX14, PFDN1, PFDN2, PFKFB4, PFKL, PGAP2, PGC, PGLS, PGM1, PGM3,
PGRMC1, PGRMC2, PHACTR2, PHAF1, PHAX, PHC3, PHF12, PHF2, PHF20, PHF3, PHF6, PHF7, PHF8, PHLDA2, PHTF1, PIAS1, PIBF1, PIGO, PIGR, PIK3R4, PIM1, PIMREG, PITPNM3, PITX1, PJA1,
PKN2, PKNOX1, PLA2G6, PLAT, PLCD1, PLCD4, PLD3, PLEKHA4, PLEKHH1, PLK1, PLK4, PLPP4, PLPPR5, PLTP, PMS1, PMS2, PNKP, PNO1, PNPLA3, PNPLA7, PODXL, POFUT1, POFUT4, POLR1A, POLR1B,
POLR1E, POLR1F, POLR1G, POLR2C, POLR2F, POLR2G, POLR3E, POLR3F, POLR3H, POM121C, PON3, POPDC3, POU6F1, PPCS, PPDPF, PPFIA3, PPFIA4, PPIB, PPID, PPIL3, PPM1B, PPM1E, PPP1R12A, PPP1R12B, PPP1R14A,
PPP1R7, PPP2R1B, PPP2R3A, PPP4R1L, PRAG1, PRAMEF12, PRC1, PRDM1, PRDM10, PRICKLE3, PRKAB1, PRKAR2A, PRKAR2B, PRKCI, PRKRIP1, PRMT5, PRMT7, PRMT9, PRNP, PROCA1, PROS1, PRPF38A, PRRC2C, PRRX1, PRSS12,
PRSS23, PRSS8, PSAP, PSMA1, PSMA3, PSMB3, PSMB4, PSMB5, PSMD1, PSMD10, PSMD12, PSMD13, PSMD9, PSPC1, PSTK, PTAR1, PTDSS2, PTMS, PTPN11, PTPN18, PTPN6, PUM2, PUM3, PUS7L, PWP1,
PWP2, PXK, PXMP4, PXN, PYCARD, QRSL1, QTGAL, R3HDM2, RAB11A, RAB11FIP3, RAB11FIP5, RAB15, RAB22A, RAB23, RAB29, RAB6A, RAB8A, RABAC1, RABGAP1L, RABIF, RABL6, RAC1, RAD51, RAE1, RAI14,
RAMP1, RANBP17, RANGAP1, RAP1GAP2, RAPGEF2, RAPGEFL1, RAPH1, RAPSN, RARA, RASEF, RASSF4, RB1CC1, RBBP5, RBBP8, RBBP8NL, RBBP9, RBL2, RBM18, RBM19, RBM20, RBM28, RBM3, RBM34, RBM39, RBMX2,
RCC1, RCC2, RCN2, RCOR3, RDM1, RECQL5, REG1A, REG1B, RELL1, RENBP, RESF1, RETREG2, RETREG3, RETSAT, REXO2, REXO4, RFLNB, RFNG, RFX7, RGMA, RGS12, RHBDD3, RHBDL1, RHOF, RIC8B,
RIMKLA, RIMKLB, RIN1, RIN2, RIOK1, RIOK3, RIOX2, RLF, RMC1, RMDN1, RMP64, RNASEH1, RNF111, RNF115, RNF125, RNF141, RNF157, RNF213, RNF25, RNF32-DT, RNF5, RNF6, RNF8, RNFT1, RNMT,
ROBO2, ROR1, RPAIN, RPAP2, RPF2, RPL10A, RPL13, RPL13A, RPL18, RPL18A, RPL19, RPL21, RPL22L1, RPL26, RPL26L1, RPL3, RPL32, RPL34, RPL4, RPL5, RPL6, RPL7A, RPL7L1, RPL8, RPL9,
RPN1, RPP25, RPP25L, RPP30, RPP38, RPS11, RPS19BP1, RPS23, RPS26, RPS3A, RPS6KA2, RPS6KA3, RPS6KA6, RPUSD2, RPUSD3, RREB1, RRN3, RRP1, RRP12, RRP15, RRP1B, RRP36, RRP7A, RRP8, RRS1,
RSL1D1, RSL24D1, RSPH4A, RSRC2, RTF2, RTN4R, RUNX3, RUSF1, RYK, S100A13, S100A14, S100A2, S100A3, SAMD15, SANBR, SAP30L, SAPCD2, SAXO6, SBNO1, SCAF11, SCAI, SCAND3, SCG2, SCLT1, SCML1,
SCML2, SCN3B, SCN4A, SCNM1, SCNN1D, SCYL3, SDAD1, SDCBP, SDE2, SDHAF3, SDR9C7, SELENBP1, SELENOF, SELENOH, SENP1, SENP3, SENP5, SEPHS2, SEPTIN10, SEPTIN12, SEPTIN2, SEPTIN3, SEPTIN5, SEPTIN7, SEPTIN9,
SERGEF, SERINC5, SERPINB1, SERPINB6, SETD7, SETMAR, SFR1, SGF29, SGMS1, SH3BP2, SH3PXD2B, SH3RF3, SH3TC1, SHANK1, SHC1, SHCBP1, SHD, SHLD2, SHMT2, SHOX2, SIGIRR, SIGLEC10, SIMC1, SIPA1, SIPA1L1,
SIPA1L3, SIRT2, SIRT6, SIRT7, SIX1, SIX2, SKA1, SKP2, SLAIN2, SLC10A7, SLC13A4, SLC16A1, SLC16A3, SLC19A2, SLC1A3, SLC1A4, SLC24A1, SLC25A48, SLC28A3, SLC29A4, SLC2A13, SLC30A5, SLC35F1, SLC35F3, SLC35F4,
SLC38A10, SLC38A6, SLC39A10, SLC46A3, SLC67A2, SLC6A15, SLC6A17, SLC75A1, SLC7A10, SLC7A5, SLFN13, SLIT2, SMAD4, SMAD7, SMARCA4, SMARCA5, SMARCB1, SMC1A, SMC6, SMDT1, SMG6, SMIM20, SMIM8, SMO, SMPDL3A,
SMTN, SMU1, SNAP25, SNAP29, SNAP91, SNAPC3, SNAPC5, SNAPIN, SNRPA, SNRPB2, SNUPN, SNX15, SNX16, SNX21, SNX30, SNX5, SNX7, SOCS7, SORBS1, SOS1, SP110, SP4, SPAG1, SPATA17, SPATA2,
SPATA32, SPATS2L, SPC24, SPDEF, SPG11, SPICE1, SPIN4, SPNS1, SPOCD1, SPOUT1, SPRY2, SPRY3, SPRYD3, SPTAN1, SPTY2D1, SQLE, SRA1, SREBF2, SRFBP1, SRP14, SRP54, SRP72, SRPK2, SRPX2, SRRM3,
SRSF5, SRSF9, SS18L2, SSB, SSBP4, SSH3, ST8SIA2, STAC3, STAG2, STAG3, STARD13, STARD7, STAT1, STEEP1, STK26, STK32B, STK33, STN1, STON2, STOX1, STPG1, STRN, STRN3, STX16, STX17,
STX6, STX8, SUB1, SUCO, SUMO1, SUN2, SUPT16H, SUPT20H, SURF2, SURF6, SUSD1, SUZ12, SVIL, SYNE1, SYNE2, SYNJ1, SYNJ2, SYNPO, SYTL3, SYTL4, SYTL5, SZT2, TACC1, TACC2, TACC3,
TACSTD2, TAF13, TAF1A, TAF1D, TAF4B, TAF5, TAGLN2, TANK, TAOK2, TAPT1, TARS1, TAS2R42, TATDN3, TAX1BP3, TBC1D13, TBC1D19, TBC1D20, TBC1D22B, TBC1D31, TBC1D9, TBC1D9B, TBCA, TBCK, TBL3, TBX18,
TCEA1, TCEA2, TCERG1, TCHHL1, TCHP, TCOF1, TCTN1, TCTN3, TDRKH, TECPR2, TEKT2, TEKT5, TENT4A, TERB2, TERF1, TET1, TET2, TEX264, TEX35, TFAP2A, TFAP2C, TFPT, TGDS, TGFB3, TGIF2,
THAP12, THAP6, THAP7, THBS3, THSD4, THUMPD3, THYN1, TIAM2, TICAM1, TIFA, TIGD1, TIGD6, TIMCC, TIMELESS, TIMM13, TIMM17B, TIPARP, TLCD2, TLE1, TLK2, TLN1, TLR5, TM4SF18, TMA16, TMA7,
TMC3, TMEFF2, TMEM109, TMEM115, TMEM116, TMEM120B, TMEM131L, TMEM132C, TMEM138, TMEM140, TMEM143, TMEM154, TMEM17, TMEM170B, TMEM175, TMEM183A, TMEM186, TMEM187, TMEM200C, TMEM201, TMEM205, TMEM223, TMEM242, TMEM25, TMEM35B,
TMEM37, TMEM42, TMEM45A, TMEM63C, TMEM79, TMEM97, TMOD2, TMOD3, TMPO, TMT1B, TMTC2, TMTC3, TMX1, TMX4, TNFAIP1, TNFAIP3, TNFRSF12A, TNFRSF21, TNKS, TNKS2, TNNC1, TNNI1, TNRC18, TOM1, TOP1,
TOP2A, TOP6BL, TOPBP1, TOR1A, TOR1AIP1, TOX4, TPCN2, TPGS2, TPPP3, TPR, TRA2A, TRAF3, TRAF4, TRAF6, TRAPPC11, TRAPPC14, TRAPPC8, TRDMT1, TREX1, TRIB3, TRIM2, TRIM3, TRIM38, TRIM41, TRIM52,
TRIM68, TRIM69, TRIM71, TRIM72, TRMT1L, TRMT5, TRMT6, TRNAU1AP, TRO, TRPC4AP, TRPC7, TRPM2, TRUB1, TSEN15, TSEN2, TSG101, TSLIG3C, TSPAN12, TSPAN33, TSPO, TSPOAP1, TSPYL1, TSPYL2, TSPYL6, TSR2,
TTBK2, TTC21A, TTC27, TTC28, TTC39A, TTF1, TTI2, TTK, TTLL1, TTLL9, TUB, TUBGCP2, TUBGCP4, TUBGCP5, TULP3, TUT4, TWSG1, TXLNA, TXN, TXN2, TXNDC2, TXNRD1, TYMSOS, TYSND1, UBE2K,
UBE2M, UBE2Q1, UBE2R2, UBE2T, UBFD1, UBL3, UBLCP1, UBR3, UBR4, UBTF, UBXN11, UBXN6, UGT8, UNC5CL, UQCC1, UQCC6, URB1, URB2, USF3, USO1, USP28, USP35, USP36, USP37, USP44,
UTP11, UTP15, UTP18, UTP23, UTP3, UTP6, UXT, VANGL1, VAX1, VCF1, VEPH1, VGLL3, VGLL4, VILL, VLDLR, VMA22, VPS25, VPS28, VPS37A, VPS45, VPS50, VRK1, VSIG4, VSTM2L, VWA3B,
VWA5A, VWA5B2, WAPL, WASF1, WASHC3, WASL, WBP1L, WDCP, WDFY3, WDR11, WDR12, WDR18, WDR3, WDR33, WDR35, WDR36, WDR37, WDR47, WDR55, WDR74, WDR83, WDR93, WWC2, WWC3, XIRP1,
XKR4, XPC, XPO1, XPO6, XRCC4, XRN2, YAP1, YBX1, YBX2, YEATS4, YIF1A, YIPF6, YOD1, YWHAG, ZBED1, ZBED10P, ZBED5, ZBTB1, ZBTB16, ZBTB18, ZBTB33, ZBTB37, ZBTB4, ZBTB41, ZBTB43,
ZBTB49, ZBTB5, ZBTB8A, ZC2HC1A, ZC3H12C, ZC3H14, ZC3H15, ZC3H4, ZC3H8, ZC3HC1, ZC4H2, ZCCHC10, ZCCHC2, ZCCHC3, ZCCHC7, ZCCHC9, ZDHHC18, ZDHHC7, ZEB2, ZFAND1, ZFAND2B, ZFHX3, ZFHX4, ZFP62, ZFP90,
ZIC4, ZMYM1, ZMYM2, ZMYM4, ZMYND15, ZNF106, ZNF112, ZNF12, ZNF124, ZNF14, ZNF140, ZNF142, ZNF146, ZNF148, ZNF16, ZNF174, ZNF181, ZNF185, ZNF207, ZNF213, ZNF239, ZNF263, ZNF268, ZNF274, ZNF275,
ZNF276, ZNF277, ZNF280C, ZNF280D, ZNF292, ZNF296, ZNF320, ZNF322, ZNF329, ZNF331, ZNF341, ZNF347, ZNF354A, ZNF354C, ZNF366, ZNF397, ZNF404, ZNF407, ZNF408, ZNF415, ZNF428, ZNF44, ZNF445, ZNF484, ZNF487,
ZNF488, ZNF507, ZNF519, ZNF521, ZNF577, ZNF593, ZNF615, ZNF622, ZNF652, ZNF654, ZNF668, ZNF669, ZNF670, ZNF678, ZNF687, ZNF692, ZNF701, ZNF71, ZNF74, ZNF749, ZNF750, ZNF75A, ZNF76, ZNF766, ZNF768,
ZNF77, ZNF787, ZNF800, ZNF81, ZNF837, ZNF846, ZRANB3, ZSCAN1, ZSCAN12, ZSCAN22, ZSCAN25, ZSWIM1, ZXDC, ZZZ3

Gene list: Organelle part
